Organism: Homo sapiens
Source: singleCellBase
Tissue: Cerebrospinal fluid

Markers, PMID 31937773 (3):
CCL5, CD8A, CD8B

Markers, PMID 31937773 (3):
- CD8na
- CCR7 (C-C motif chemokine receptor 7)
- CD8B (CD8 subunit beta)

Markers, PMID 32859762 (7):
- CD8B (CD8 subunit beta)
- CD3E (CD3 epsilon subunit of T-cell receptor complex)
- IL7R (interleukin 7 receptor)
- TRAC (T cell receptor alpha constant)
- CCR7 (C-C motif chemokine receptor 7)
- CD3D (CD3 delta subunit of T-cell receptor complex)
- CD8A (CD8 subunit alpha)

Cell type: CD8 T cells, Cerebrospinal fluid
Subtypes: Activated CD8 T cells; Nonactivated CD8+ T cells
Papers: Integrated single cell analysis of blood and cerebrospinal fluid leukocytes in multiple sclerosis | A pathogenic and clonally expanded B cell transcriptome in active multiple sclerosis
